C5orf24
Homo sapiens, miEAA, miRTarBase mature

microRNAs (53):
hsa-miR-4763-3p, hsa-miR-32-3p, hsa-let-7c-5p, hsa-miR-3175, hsa-miR-367-3p, hsa-miR-6722-3p, hsa-miR-9500, hsa-miR-1909-3p, hsa-miR-4643, hsa-miR-25-3p, hsa-miR-5681a, hsa-miR-3942-5p, hsa-miR-380-3p, hsa-miR-495-3p, hsa-miR-1207-5p, hsa-miR-32-5p, hsa-miR-4789-3p, hsa-miR-7-2-3p, hsa-let-7b-5p, hsa-miR-142-3p, hsa-miR-6864-3p, hsa-miR-4495, hsa-miR-183-5p, hsa-miR-4747-5p, hsa-miR-4766-3p,
hsa-miR-5196-5p, hsa-miR-92a-3p, hsa-miR-363-3p, hsa-miR-92b-3p, hsa-miR-548an, hsa-miR-5688, hsa-miR-411-3p, hsa-miR-302f, hsa-miR-6808-5p, hsa-miR-4294, hsa-miR-4703-5p, hsa-miR-3924, hsa-miR-6893-5p, hsa-miR-651-3p, hsa-miR-6854-5p, hsa-miR-568, hsa-miR-19b-3p, hsa-miR-3202, hsa-miR-3714, hsa-miR-3672, hsa-miR-379-3p, hsa-miR-3908, hsa-miR-19a-3p, hsa-miR-466, hsa-miR-7-1-3p,
hsa-miR-940, hsa-miR-22-3p, hsa-miR-8064
